Organism: Mus musculus
Source: MSigDB 2026.2.Mm, Mammalian Phenotype Ontology

Members (506):
Gnas, Vegfa, Gga1, Itpa, Pikfyve, Igf2bp1, Baiap2, Dhrs3, Adtrp, Ptgs1, Mir127, Mymx, Kdm6a, Ntrk2, Smad2, Mboat7, Slit2, Gtf2a1, Itgb3, Celf4, Slc4a2, Sppl3, Abl1, Mmut, Syne1,
Card14, Fkrp, Gusb, Shh, Mbd5, Cdk10, Alx4, Mospd3, Kdm5b, Sik3, Pgap1, Zfx, Kmt2e, Lin28a, Loxl3, Vax1, Ptprs, Cdon, Itgb2, Lrp2, Dact1, Aebp1, Dicer1, Mecom, Fbxw8,
Parp6, Snx5, Fbln1, Scyl2, Robo1, Gabra1, Ank1, Pex2, Atp7a, Cyp1a2, Tgfb2, Pcgf2, Hoxb3, Gnao1, Marcks, Nr2f2, Tcf3, Tmem67, Brd2, Plxnb2, F5, Sostdc1, Dnah5, Fmc1, Phf13,
Pdlim7, Fbxo11, Wwtr1, Khdrbs1, Fezf1, Tet2, Gys1, Fgfr3, Git1, Dnaaf4, Rtl1, Lama2, Tnrc6b, Pts, Grb10, Cxcl14, Lamb3, Vamp5, Hesx1, Irf2bp2, Adnp, Col4a1, Ywhae, Ptgs2, Polb,
Pax3, Pkhd1, Card10, Bmp7, Igf1, Hoxb4, Dpp9, H3f3a, Ift27, Ncoa6, Arid5b, Stub1, Wnt2, Kcnq2, Sgta, Hopx, Foxa2, Kras, Id2, Frem2, Flnb, Zic1, Traf2, Lhx3, Gja1,
Pex7, Zbtb20, Nsdhl, Phf20, Mgrn1, Foxi1, Daam1, Slc7a7, Foxf1, Col12a1, Ackr3, Star, Ghr, Cecr2, Ldb3, Gata4, B4galt1, Dbh, Ngly1, Klf3, Pias1, Nkx2-5, Rfx3, Hoxb2, Dlk1,
Tomm5, Kif1a, Ctnna2, Epha3, Traf6, Unc79, Lamp2, En1, Smad7, Actn4, Cavin1, Tshz1, Rpl38, Dnmt3b, Ranbp9, F10, Cbx2, Pip4k2b, Eid1, Chrng, Topors, Gigyf2, Cacna1a, Kmt2a, Oca2,
Bcl10, Lgr4, Map3k4, Stk11, Gata2, Actg1, Snai2, Ap3b1, Nrp2, Gpr4, Gsx1, Abca1, Srsf5, Psip1, Fkbp1a, Tbx5, Jam3, Ola1, F3, Sp4, F2rl1, Hmx1, Cnbp, Sv2a, Tbx22,
Aff4, Gja5, Carm1, Cycs, Orai1, Casp3, Tars1, Vangl2, Rhbdf1, Slc2a3, Sox17, Neurog2, Hspg2, Celf2, Col5a2, Oxct1, Jun, Mex3b, Lmo4, Irf6, Fgfr1, Gnaq, Raf1, Nedd4l, Nsd2,
Dvl2, Hmox1, Pou3f1, Tasp1, Scarb1, Stim1, Dscam, Atp2a2, Atox1, Fev, Wnt1, Syk, Naxd, T, Ndn, Mnt, Ank2, Adam22, Igf2r, Sh2b1, Scn4a, Ngfr, Plagl1, Otx2, Itgb1,
Shank3, Bub1, Casp9, Pdgfrb, Frrs1l, Arnt2, Rap1b, Suco, Pdgfc, Zfp110, Cyp11a1, Lgi4, Arhgap1, Prokr2, Ift80, Pitpna, Nphs2, Bicc1, F7, Mex3c, Slc35c1, Pik3ca, Clptm1l, Kcmf1, Ryk,
Cxcr4, Ehd1, Thra, Jag2, Stmn2, Chd4, Pdpn, Adamtsl2, Lmx1b, Nr3c1, Col2a1, Trp53bp2, Tfap2b, Eef2, Camsap1, Twsg1, Lpar1, Kcnq3, Gabrb3, Dnajb9, Gnb1, Pax6, Tbx1, Nek7, Mn1,
Th, Pls3, Nrk, Sema3c, Mtm1, Atxn1l, Rb1, Myh11, Hapln1, Pdgfra, Cdkn1c, Sumo1, Slc23a1, Arf6, Ptpn11, Wdr11, Sall1, Rybp, Eya1, Npepps, Foxb1, Dmrta2, Mrtfb, Cnga2, Sh3pxd2a,
Bmpr2, Cc2d1a, Kit, Meg3, Slc52a3, Grin1, Rara, Hdac8, Gprc5b, Arhgap35, Arrdc3, Rxrb, Scd2, Ssbp2, Recql4, Hoxa1, Srrm4, Slc5a3, Spta1, Gabrg2, Slc5a7, Pomc, Zfpm1, Anp32b, Lcp2,
Bmp4, Blmh, Fmn1, Bahcc1, Gcm2, Ppp2r5c, Tulp3, Gas2l2, Fubp1, Map6, Mcrip1, Gt(ROSA)26Sor, Fos, Specc1l, Gga2, Hells, Lrp6, Maf, Sox6, Mest, Egfr, Azin1, Hbegf, mt-Rnr2, Magel2,
Notch2, Cpeb4, Adra2b, Mcph1, Lbr, Pex10, Vezf1, Sh2d3c, Bbs4, Efnb1, Hoxb1, Mir592, Clec16a, Hps1, Mocos, Pdgfb, Dppa4, Nr1d2, Sox10, Dnm2, Foxp2, Lpp, Htt, Slc18a2, Cited1,
Smarcc2, P2ry4, Zfp148, Cebpb, Elp1, Mapk1, Fscn1, Fzd2, Clec1b, Chst14, Ube2w, Nos3, Insm1, Ada, Ubl4a, Derl2, B4gat1, Crebbp, Rad23b, Gfra1, Bmp1, Grip1, Prkd1, Apaf1, Lama4,
Ppm1g, Serpinc1, Myc, Sptb, Chrd, Impa1, Csf2, Lhx8, Dio3, Asxl1, Sftpb, Mrap, Krt1, Ntf3, B3gnt5, Fancd2, Cyp7a1, Brca2, Atf5, Nr2f1, Mbtd1, Pfn1, Csad, Adam17, Sirt1,
Nfe2, Cebpg, Mta2, Slx4, Ano6, Grid2, Prop1, Tnip1, Mcm4, Lats1, Synj1, Cux1, Crim1, Atf4, Rab18, Col1a1, Dand5, Ets1, Smarcad1, Hoxa5, Cald1, Deaf1, Mcm3, Cbl, Pkd1,
Psap, Alk, Cebpa, Nphs1, Gucy1b1, Nfib, Pias4, Runx3, Utf1, Mllt3, Gpc3, Gga3, Gm26878, Egr2, Runx1t1, Gyg1, Fgf3, Alx3, Hdac2, Sall2, Asap1, Zfp423, Adamts1, Krt16, Hltf,
Hip1, Trp63, Kitl, Eftud2, Sox18, Sdccag8

Gene list: MP_PERINATAL_LETHALITY_INCOMPLETE_PENETRANCE
the appearance of lower than Mendelian ratios of organisms of a given genotype due to death of some, but not all of the organisms within the perinatal period (Mus: E18.5 through postnatal day 1)
Exact source: MP:0011090
